Organism: Gallus gallus
Source: Gene Ontology annotations
Aspect: biological process
Evidence codes: IEA electronic annotation

Genes annotated directly (1):
- PTPRC (protein tyrosine phosphatase, receptor type C): involved in, IEA

GO term: negative regulation of interleukin-4-mediated signaling pathway
Any process that stops, prevents or reduces the frequency, rate or extent of interleukin-4-mediated signaling pathway.
Identifier: GO:1902215
Synonyms: down regulation of IL-4-mediated signaling pathway; down regulation of interleukin-4-mediated signaling pathway; down regulation of interleukin-4-mediated signalling pathway; down-regulation of IL-4-mediated signaling pathway; down-regulation of interleukin-4-mediated signaling pathway; down-regulation of interleukin-4-mediated signalling pathway
Parent terms: is a negative regulation of cytokine-mediated signaling pathway; is a regulation of interleukin-4-mediated signaling pathway
Regulates: negatively regulates interleukin-4-mediated signaling pathway
